Organism: Macaca mulatta
Source: Gene Ontology annotations
Aspect: molecular function
Evidence codes: IEA electronic annotation; ISS sequence or structural similarity

Genes annotated directly (2):
- HMGA2 (high mobility group AT-hook 2): enables, ISS
- XRCC5 (X-ray repair cross complementing 5): contributes to, IEA

Genes annotated directly: enables, IEA (5):
POLB, POLG, POLL, POLQ, XRCC6

GO term: 5'-deoxyribose-5-phosphate lyase activity
Catalysis of the reaction: a 5'-end 2'-deoxyribose-2'-deoxyribonucleotide-DNA = (2E,4S)-4-hydroxypenten-2-al-5-phosphate + a 5'-end 5'-phospho-2'-deoxyribonucleoside-DNA + H+.
Identifier: GO:0051575
Synonyms: 5'-deoxyribose phosphate activity
Parent terms: is a carbon-oxygen lyase activity; is a catalytic activity, acting on DNA
